activin receptor antagonist activity
Homo sapiens, Gene Ontology annotations

Interacting with an activin receptor complex to reduce the action of another ligand, the agonist. A receptor antagonist does not initiate signaling upon binding to a receptor, but instead blocks an agonist from binding to the receptor.

Identifier: GO:0038102
Parent terms: is a receptor antagonist activity
Aspect: molecular function
Evidence codes: IDA direct assay; IMP mutant phenotype

Genes annotated directly (2):
- FST (follistatin): enables, IMP (has input ACVR1) PMID:12702211
- IGSF1 (immunoglobulin superfamily member 1): enables, IDA PMID:11266516
